Organism: Homo sapiens
Source: CellMarker 2.0
Tissue: Lung
Condition: Non-small Cell Lung Cancer

Marker genes (1):
- CD45RA: experiment (PMID 30977778)

Cell type: Memory CD8+ T cell, Lung, Non-small Cell Lung Cancer
Cell Ontology: CL:0000909
Papers: Hyperprogressive disease during PD-1/PD-L1 blockade in patients with non-small-cell lung cancer. Annals of oncology : official journal of the European Society for Medical 2019 (PMID 30977778)
